# regulation of arginine biosynthetic process

Organism: Canis lupus familiaris
Source: Gene Ontology annotations
Aspect: biological process
Evidence codes: IEA electronic annotation; ISS sequence or structural similarity

Any process that modulates the frequency, rate or extent of arginine biosynthetic process.

Genes annotated directly (1):
- CLN3 (CLN3 lysosomal/endosomal transmembrane protein, battenin): involved in, IEA; ISS

Identifier: GO:1900079
Synonyms: regulation of arginine anabolism; regulation of arginine biosynthesis; regulation of arginine formation; regulation of arginine synthesis
Parent terms: is a regulation of small molecule metabolic process; is a regulation of amino acid biosynthetic process
Regulates: regulates L-arginine biosynthetic process
